# brain ischemia

Organism: Saccharomyces cerevisiae S288C
Source: Alliance of Genome Resources disease annotations
Evidence codes: IEA electronic annotation; ISS sequence or structural similarity

An ischemia that is characterized by insufficient blood flow to the brain to meet metabolic demand.

Associated genes (62):
- AAH1 (adenine deaminase): marker via orthology, IEA based on Ada (Rno)
- ADO1 (adenosine kinase): marker via orthology, IEA based on Adk (Rno)
- AQY1 (Aqy1p): marker via orthology, IEA based on Aqp4 (Rno), Aqp5 (Rno), Aqp8 (Rno)
- AQY3 (Aqy3p): marker via orthology, IEA based on Aqp3 (Rno)
- ATG8 (ubiquitin-like protein ATG8): marker via orthology, IEA based on Map1lc3a (Rno)
- CDC25 (Ras family guanine nucleotide exchange factor CDC25): implicated via orthology, IEA based on Sos1 (Rno)
- CIT1 (citrate (Si)-synthase CIT1): implicated via orthology, IEA based on Cs (Rno)
- CIT2 (citrate (Si)-synthase CIT2): implicated via orthology, IEA based on Cs (Rno)
- CIT3 (citrate (Si)-synthase CIT3): implicated via orthology, IEA based on Cs (Rno)
- CLA4 (serine/threonine protein kinase CLA4): marker via orthology, IEA based on Pak1 (Rno)
- CTA1 (catalase A): implicated via orthology, IEA based on CAT (Hsa), Cat (Rno)
- CTT1 (catalase T): implicated via orthology, IEA based on CAT (Hsa), Cat (Rno)
- DAL1 (allantoinase): marker via orthology, IEA based on Dpysl2 (Rno)
- ECM10 (Hsp70 family ATPase ECM10): marker via orthology, IEA based on Hspa9 (Rno)
- ERO1 (ER oxidoreductin): marker via orthology, IEA based on Ero1a (Rno)
- FPS1 (Fps1p): marker via orthology, IEA based on Aqp3 (Rno)
- FRE7 (putative ferric-chelate reductase): implicated via orthology, IEA based on Nox1 (Rno)
- FUN26 (nucleoside transmembrane transporter FUN26): implicated via orthology, IEA based on Slc29a1 (Rno)
- GDH1 (glutamate dehydrogenase (NADP(+)) GDH1): marker via orthology, IEA based on Glud1 (Rno)
- GDH3 (glutamate dehydrogenase (NADP(+)) GDH3): marker via orthology, IEA based on Glud1 (Rno)
- HMX1 (Hmx1p): marker via orthology, IEA based on Hmox1 (Rno)
- HOG1 (mitogen-activated protein kinase HOG1): implicated via orthology, IEA based on Mapk8 (Rno)
- HOS2 (histone deacetylase HOS2): marker via orthology, IEA based on Hdac3 (Rno)
- HRP1 (Hrp1p): marker via orthology, IEA based on Msi1 (Rno)
- HSC82 (Hsp90 family chaperone HSC82): marker via orthology, IEA based on HSP90AA1 (Hsa)
- HSP82 (Hsp90 family chaperone HSP82): marker via orthology, IEA based on HSP90AA1 (Hsa)
- MCM2 (MCM DNA helicase complex subunit MCM2): marker via orthology, IEA based on Mcm2 (Rno)
- MDH1 (malate dehydrogenase MDH1): implicated via orthology, IEA based on Mdh2 (Rno)
- MDH2 (malate dehydrogenase MDH2): implicated via orthology, IEA based on Mdh2 (Rno)
- MDH3 (malate dehydrogenase MDH3): implicated via orthology, IEA based on Mdh2 (Rno)
- NUC1 (ribonuclease): marker via orthology, IEA based on Endog (Rno)
- PHO85 (cyclin-dependent serine/threonine-protein kinase PHO85): implicated via orthology, IEA based on Cdk5 (Rno)
- PIM1 (ATP-dependent Lon protease PIM1): implicated via orthology, IEA based on Lonp1 (Rno)
- PKC1 (protein kinase C): marker via orthology, IEA based on Prkca (Rno) | implicated via orthology, IEA based on Prkcd (Rno)
- PLB1 (lysophospholipase): marker via orthology, IEA based on Pla2g4a (Rno)
- PLB2 (lysophospholipase): marker via orthology, IEA based on Pla2g4a (Rno)
- PLB3 (lysophospholipase): marker via orthology, IEA based on Pla2g4a (Rno)
- POL30 (proliferating cell nuclear antigen): marker via orthology, IEA based on Pcna (Rno)
- PTP1 (tyrosine protein phosphatase PTP1): marker via orthology, IEA based on Ptpn5 (Rno)
- PTP3 (tyrosine protein phosphatase PTP3): marker via orthology, IEA based on Ptprz1 (Rno)
- SCH9 (serine/threonine protein kinase SCH9): marker via orthology, IEA based on Akt1 (Rno)
- SKM1 (putative serine/threonine protein kinase SKM1): marker via orthology, IEA based on Pak1 (Rno)
- SMF1 (divalent metal ion transporter SMF1): marker via orthology, IEA based on Slc11a2 (Rno)
- SMF2 (divalent metal ion transporter SMF2): marker via orthology, IEA based on Slc11a2 (Rno)
- SMF3 (putative divalent metal ion transporter SMF3): marker via orthology, IEA based on Slc11a2 (Rno)
- SPO1 (putative carboxylic ester hydrolase): marker via orthology, IEA based on Pla2g4a (Rno)
- SSA1 (Hsp70 family ATPase SSA1): implicated via orthology, IEA based on Hspa1a (Rno) | marker via orthology, IEA based on Hspa1b (Rno), Hspa8 (Rno)
- SSA2 (Hsp70 family chaperone SSA2): implicated via orthology, IEA based on Hspa1a (Rno) | marker via orthology, IEA based on Hspa1b (Rno), Hspa8 (Rno)
- SSA3 (Hsp70 family ATPase SSA3): implicated via orthology, IEA based on Hspa1a (Rno) | marker via orthology, IEA based on Hspa1b (Rno), Hspa8 (Rno)
- SSA4 (Hsp70 family chaperone SSA4): implicated via orthology, IEA based on Hspa1a (Rno) | marker via orthology, IEA based on Hspa1b (Rno), Hspa8 (Rno)
- SSC1 (Hsp70 family ATPase SSC1): marker via orthology, IEA based on Hspa9 (Rno)
- STE20 (mitogen-activated protein kinase kinase kinase kinase STE20): marker via orthology, IEA based on Pak1 (Rno)
- STE6 (ATP-binding cassette a-factor transporter STE6): marker via orthology, IEA based on Abcb1b (Rno)
- SUI2 (translation initiation factor eIF2 subunit alpha): implicated via orthology, IEA based on Eif2s1 (Rno)
- TOK1 (Tok1p): marker via orthology, IEA based on Kcnk10 (Rno), Kcnk2 (Rno)
- TPK1 (cAMP-dependent protein kinase catalytic subunit TPK1): marker via orthology, IEA based on Prkaca (Rno), Prkacb (Rno)
- TPK2 (cAMP-dependent protein kinase catalytic subunit TPK2): marker via orthology, IEA based on Prkaca (Rno), Prkacb (Rno)
- TPK3 (cAMP-dependent protein kinase catalytic subunit TPK3): marker via orthology, IEA based on Prkaca (Rno), Prkacb (Rno)
- TRE1 (Tre1p): marker via orthology, IEA based on Tfrc (Rno)
- TUB2 (beta-tubulin): implicated, ISS based on TUBB3 (Hsa) PMID:25860149
- VPS30 (beclin 1): marker via orthology, IEA based on Becn1 (Rno)
- YLL053C (uncharacterized protein): marker via orthology, IEA based on Aqp8 (Rno)

Further genes annotated to more specific terms (87):
AAT2, ABF2, ABP1, ALD2, ALD3, ALD4, ALD5, ALD6, APL1, APL2, ASC1, ATP2, BAS1, BNI4, CCL1, CDC21, CDC24, CKI1, CUP9, CYS4, DYN2, EKI1, ENT1, ENT2, EST2,
FMS1, FOL2, FUS3, FZO1, GLN1, GLR1, HSF1, HST1, HTA1, HYM1, IRA1, IRA2, KAR2, KSS1, MET12, MET13, MGE1, MGM1, MHT1, MRK1, NHP6A, NMA111, NOP13, NSR1, OGG1,
PDE2, PDX3, PMC1, POL4, PUB1, RAD10, RAD26, RIM11, RPS6A, RPS6B, RTS1, SAM4, SIN3, SIR2, SKO1, SOD1, SOD2, SSE2, TAD1, TDH1, TDH2, TDH3, TEP1, TOM40, TOR1,
TOR2, TRE2, ULA1, VPS70, VPS73, VVS1, YAP1802, YHB1, YNR064C, YPK1, YPK2, ZWF1

Identifier: DOID:2316
Synonyms: brain ischemias; Cerebral Hypoperfusion; cerebral ischemia; Cerebral Ischemias; Ischaemic encephalopathy; ischemic encephalopathies
Parent terms: is a ischemia; is a cerebrovascular disease
Child terms with annotated genes: transient cerebral ischemia (56); brain infarction (62); Brain Hypoxia-Ischemia (1)
